Organism: Dictyostelium discoideum
Source: Gene Ontology annotations
Aspect: molecular function
Evidence codes: IBA biological aspect of ancestor; IEA electronic annotation; ISS sequence or structural similarity

Genes annotated directly (2):
- aprt: enables, IEA; ISS; IBA
- DDB_G0287985 (hypothetical protein): enables, IEA; IBA

GO term: adenine phosphoribosyltransferase activity
Catalysis of the reaction: AMP + diphosphate = adenine + 5-phospho-alpha-D-ribose 1-diphosphate.
Identifier: GO:0003999
Parent terms: is a purine phosphoribosyltransferase activity
